multiple sclerosis
Danio rerio, Alliance of Genome Resources disease annotations

A demyelinating disease that involves damage to the fatty myelin sheaths around the axons of the brain and spinal cord resulting in demyelination and scarring.

Identifier: DOID:2377
Synonyms: acute fulminating multiple sclerosis; disseminated sclerosis; generalized multiple sclerosis; insular sclerosis; MS; MS (Multiple Sclerosis)
Parent terms: is a Demyelinating Autoimmune Diseases, CNS
Child terms with annotated genes: primary progressive multiple sclerosis (13); relapsing-remitting multiple sclerosis (32)
Evidence codes: IEA electronic annotation

Associated genes (146):
- acana (aggrecan a): marker via orthology, IEA based on ACAN (Hsa)
- acanb (aggrecan b): marker via orthology, IEA based on ACAN (Hsa)
- ache (acetylcholinesterase (Yt blood group)): marker via orthology, IEA based on ACHE (Hsa)
- adipoqa (adiponectin, C1Q and collagen domain containing, a): marker via orthology, IEA based on ADIPOQ (Hsa)
- adipoqb (adiponectin, C1Q and collagen domain containing, b): marker via orthology, IEA based on ADIPOQ (Hsa)
- agt (angiotensinogen): marker via orthology, IEA based on AGT (Hsa)
- apoa1a (apolipoprotein A1a): marker via orthology, IEA based on APOA1 (Hsa)
- apoa1b (apolipoprotein A1b): marker via orthology, IEA based on APOA1 (Hsa)
- apoc2 (apolipoprotein C2): implicated via orthology, IEA based on APOC2 (Hsa)
- aqp4 (aquaporin 4): implicated via orthology, IEA based on AQP4 (Hsa)
- b4galt5 (beta-1,4-galactosyltransferase 5): marker via orthology, IEA based on B4GALT5 (Hsa)
- b4galt6 (beta-1,4-galactosyltransferase 6): marker via orthology, IEA based on B4GALT6 (Hsa)
- bdnf (brain derived neurotrophic factor): marker via orthology, IEA based on BDNF (Hsa)
- cacna1ba (calcium voltage-gated channel subunit alpha1 Ba): marker via orthology, IEA based on CACNA1B (Hsa)
- cacna1bb (calcium voltage-gated channel subunit alpha1 Bb): marker via orthology, IEA based on CACNA1B (Hsa)
- cav1 (caveolin 1): implicated via orthology, IEA based on CAV1 (Hsa)
- ccl35.1 (chemokine (C-C motif) ligand 35, duplicate 1): marker via orthology, IEA based on CCL5 (Hsa)
- ccl35.2 (chemokine (C-C motif) ligand 35, duplicate 2): marker via orthology, IEA based on CCL5 (Hsa) | implicated via orthology, IEA based on CCL13 (Hsa)
- ccl38.1 (chemokine (C-C motif) ligand 38, duplicate 1): implicated via orthology, IEA based on CCL13 (Hsa), CCL2 (Hsa), CCL7 (Hsa) | marker via orthology, IEA based on CCL7 (Hsa)
- ccl38.6 (chemokine (C-C motif) ligand 38, duplicate 6): marker via orthology, IEA based on CCL7 (Hsa) | implicated via orthology, IEA based on CCL13 (Hsa), CCL2 (Hsa), CCL7 (Hsa)
- ccr11.1 (chemokine (C-C motif) receptor 11.1): marker via orthology, IEA based on CCR3 (Hsa), CCR5 (Hsa) | implicated via orthology, IEA based on CCR5 (Hsa)
- ccr2 (C-C motif chemokine receptor 2): implicated via orthology, IEA based on CCR5 (Hsa)
- cd28 (CD28 molecule): implicated via orthology, IEA based on CD28 (Hsa), CTLA4 (Hsa)
- cd40 (CD40 molecule, TNF receptor superfamily member 5): implicated via orthology, IEA based on CD40 (Hsa)
- cd86 (CD86 molecule): implicated via orthology, IEA based on CD86 (Hsa)
- cfh (complement factor H): marker via orthology, IEA based on CFH (Hsa)
- cfhl1 (complement factor H like 1): marker via orthology, IEA based on CFH (Hsa)
- cfhl2 (complement factor H like 2): marker via orthology, IEA based on CFH (Hsa)
- ciita (class II, major histocompatibility complex, transactivator): implicated via orthology, IEA based on CIITA (Hsa)
- clec16a (C-type lectin domain containing 16A): implicated via orthology, IEA based on CLEC16A (Hsa)
- cmpk2 (cytidine/uridine monophosphate kinase 2): marker via orthology, IEA based on CMPK2 (Hsa)
- cnp (2',3'-cyclic nucleotide 3' phosphodiesterase): implicated via orthology, IEA based on CNP (Hsa)
- col1a1a (collagen, type I, alpha 1a): marker via orthology, IEA based on COL1A1 (Hsa)
- col1a1b (collagen, type I, alpha 1b): marker via orthology, IEA based on COL1A1 (Hsa)
- cst3 (cystatin C (amyloid angiopathy and cerebral hemorrhage)): marker via orthology, IEA based on CST3 (Hsa)
- ctsba (cathepsin Ba): marker via orthology, IEA based on CTSB (Hsa)
- ctsbb (cathepsin Bb): marker via orthology, IEA based on CTSB (Hsa)
- cxcl8a (C-X-C motif chemokine ligand 8a): marker via orthology, IEA based on CXCL8 (Hsa)
- cxcl8b.1 (C-X-C motif chemokine ligand 8b, tandem duplicate 1): marker via orthology, IEA based on CXCL8 (Hsa)
- cxcl8b.3 (C-X-C motif chemokine ligand 8b, tandem duplicate 3): marker via orthology, IEA based on CXCL8 (Hsa)
- edn1 (endothelin 1): marker via orthology, IEA based on EDN1 (Hsa)
- fas (Fas cell surface death receptor): marker via orthology, IEA based on FAS (Hsa) | implicated via orthology, IEA based on FAS (Hsa)
- faslg (Fas ligand (TNF superfamily, member 6)): implicated via orthology, IEA based on FASLG (Hsa)
- gabra3 (gamma-aminobutyric acid type A receptor subunit alpha3): implicated via orthology, IEA based on GABRA3 (Hsa)
- gc (GC vitamin D binding protein): implicated via orthology, IEA based on GC (Hsa)
- gli1 (GLI family zinc finger 1): marker via orthology, IEA based on GLI1 (Hsa)
- grm8a (glutamate metabotropic receptor 8a): marker via orthology, IEA based on GRM8 (Hsa)
- grm8b (glutamate metabotropic receptor 8b): marker via orthology, IEA based on GRM8 (Hsa)
- grna (granulin a): marker via orthology, IEA based on GRN (Hsa)
- grnb (granulin b): marker via orthology, IEA based on GRN (Hsa)
- gstm.1 (glutathione S-transferase mu, tandem duplicate 1): implicated via orthology, IEA based on GSTM1 (Hsa); IEA based on GSTM1 (Hsa), GSTM3 (Hsa)
- gstm.2 (glutathione S-transferase mu tandem duplicate 2): implicated via orthology, IEA based on GSTM1 (Hsa); IEA based on GSTM1 (Hsa), GSTM3 (Hsa)
- gstp1.1 (glutathione S-transferase pi 1.1): implicated via orthology, IEA based on GSTP1 (Hsa)
- gstp1.2 (glutathione S-transferase pi 1.2): implicated via orthology, IEA based on GSTP1 (Hsa)
- gstt1a (glutathione S-transferase theta 1a): implicated via orthology, IEA based on GSTT1 (Hsa)
- gstt1b (glutathione S-transferase theta 1b): implicated via orthology, IEA based on GSTT1 (Hsa)
- h6pd (hexose-6-phosphate dehydrogenase/glucose 1-dehydrogenase): implicated via orthology, IEA based on H6PD (Hsa)
- hdac1 (histone deacetylase 1): marker via orthology, IEA based on HDAC1 (Hsa)
- hsp90ab1 (heat shock protein 90 alpha family class B member 1): implicated via orthology, IEA based on HSP90AB1 (Hsa)
- hspa8 (heat shock protein 8): marker via orthology, IEA based on HSPA8 (Hsa)
- ifng1 (interferon gamma 1): implicated via orthology, IEA based on IFNG (Hsa)
- ifng1r (interferon gamma related): implicated via orthology, IEA based on IFNG (Hsa)
- ifnphi3 (interferon phi 3): implicated via orthology, IEA based on IFNB1 (Hsa)
- igf2a (insulin like growth factor 2a): marker via orthology, IEA based on IGF2 (Hsa)
- igf2b (insulin like growth factor 2b): marker via orthology, IEA based on IGF2 (Hsa)
- il13 (interleukin 13): marker via orthology, IEA based on IL13 (Hsa)
- il17a/f1 (interleukin 17a/f1): marker via orthology, IEA based on IL17A (Hsa)
- il17a/f3 (interleukin 17a/f3): marker via orthology, IEA based on IL17A (Hsa)
- il1b (interleukin 1, beta): implicated via orthology, IEA based on IL1B (Hsa)
- il21r.1 (interleukin 21 receptor, tandem duplicate 1): implicated via orthology, IEA based on IL21R (Hsa)
- il21r.2 (interleukin 21 receptor, tandem duplicate 2): implicated via orthology, IEA based on IL21R (Hsa)
- il23r (interleukin 23 receptor): implicated via orthology, IEA based on IL23R (Hsa)
- il4 (interleukin 4): implicated via orthology, IEA based on IL4 (Hsa)
- il4r.1 (interleukin 4 receptor, tandem duplicate 1): implicated via orthology, IEA based on IL4R (Hsa)
- il6 (interleukin 6 (interferon, beta 2)): implicated via orthology, IEA based on IL6 (Hsa)
- im:7151449 (im:7151449): implicated via orthology, IEA based on CD46 (Hsa)
- irf5 (interferon regulatory factor 5): implicated via orthology, IEA based on IRF5 (Hsa)
- jag1a (jagged canonical Notch ligand 1a): marker via orthology, IEA based on JAG1 (Hsa) | implicated via orthology, IEA based on JAG1 (Hsa)
- jag1b (jagged canonical Notch ligand 1b): marker via orthology, IEA based on JAG1 (Hsa) | implicated via orthology, IEA based on JAG1 (Hsa)
- kif1b (kinesin family member 1B): implicated via orthology, IEA based on KIF1B (Hsa)
- kif5aa (kinesin family member 5A, a): implicated via orthology, IEA based on KIF5A (Hsa)
- kif5ab (kinesin family member 5A, b): implicated via orthology, IEA based on KIF5A (Hsa)
- lrch1 (leucine-rich repeats and calponin homology (CH) domain containing 1): implicated via orthology, IEA based on Lrch1 (Mmu)
- m17 (IL-6 subfamily cytokine M17): implicated via orthology, IEA based on CNTF (Hsa)
- mag (myelin associated glycoprotein): marker via orthology, IEA based on MAG (Hsa)
- mbpa (myelin basic protein a): implicated via orthology, IEA based on MBP (Hsa)
- mbpb (myelin basic protein b): implicated via orthology, IEA based on MBP (Hsa)
- mhc2d8.45b1 (major histocompatibility complex class II d8.45b1): implicated via orthology, IEA based on HLA-DPB1 (Hsa), HLA-DQB1 (Hsa), HLA-DRB1 (Hsa), HLA-DRB3 (Hs; IEA based on HLA-DPB1 (Hsa); IEA based on HLA-DRB1 (Hsa)
- mhc2daa (major histocompatibility complex class II DAA gene): implicated via orthology, IEA based on HLA-DQA1 (Hsa)
- mhc2dab (major histocompatibility complex class II DAB gene): implicated via orthology, IEA based on HLA-DPB1 (Hsa); IEA based on HLA-DRB1 (Hsa); IEA based on HLA-DPB1 (Hsa), HLA-DQB1 (Hsa), HLA-DRB1 (Hsa), HLA-DRB3 (Hs
- mhc2dbb (major histocompatibility complex class II DBB gene): implicated via orthology, IEA based on HLA-DPB1 (Hsa), HLA-DQB1 (Hsa), HLA-DRB1 (Hsa), HLA-DRB3 (Hs; IEA based on HLA-DPB1 (Hsa); IEA based on HLA-DRB1 (Hsa)
- mhc2dcb (major histocompatibility complex class II DCB gene): implicated via orthology, IEA based on HLA-DPB1 (Hsa), HLA-DQB1 (Hsa), HLA-DRB1 (Hsa), HLA-DRB3 (Hs; IEA based on HLA-DRB1 (Hsa); IEA based on HLA-DPB1 (Hsa)
- mhc2dga (major histocompatibility complex class II DGA gene): implicated via orthology, IEA based on HLA-DQA1 (Hsa); IEA based on HLA-DRA (Hsa)
- mhc2dgb (major histocompatibility complex class II DGB gene): implicated via orthology, IEA based on HLA-DPB1 (Hsa), HLA-DQB1 (Hsa), HLA-DRB1 (Hsa), HLA-DRB3 (Hs; IEA based on HLA-DRB1 (Hsa); IEA based on HLA-DPB1 (Hsa)
- mmp30 (matrix metallopeptidase 30): implicated via orthology, IEA based on MMP12 (Hsa)
- mmp9 (matrix metallopeptidase 9): marker via orthology, IEA based on MMP9 (Hsa) | implicated via orthology, IEA based on MMP9 (Hsa)
- mt-atp6 (ATP synthase 6, mitochondrial): implicated via orthology, IEA based on MT-ATP6 (Hsa)
- mt-nd1 (NADH dehydrogenase 1, mitochondrial): marker via orthology, IEA based on MT-ND1 (Hsa)
- mt-nd2 (NADH dehydrogenase 2, mitochondrial): implicated via orthology, IEA based on MT-ND2 (Hsa)
- ndufs2 (NADH:ubiquinone oxidoreductase core subunit S2): implicated via orthology, IEA based on NDUFS2 (Hsa)
- nefla (neurofilament light chain a): marker via orthology, IEA based on NEFL (Hsa)
- neflb (neurofilament light chain b): marker via orthology, IEA based on NEFL (Hsa)
- ngfra (nerve growth factor receptor a (TNFR superfamily, member 16)): marker via orthology, IEA based on NGFR (Hsa)
- ngfrb (nerve growth factor receptor b): marker via orthology, IEA based on NGFR (Hsa)
- padi2 (peptidyl arginine deiminase, type II): implicated via orthology, IEA based on Padi2 (Rno)
- phactr2 (phosphatase and actin regulator 2): implicated via orthology, IEA based on PHACTR2 (Hsa)
- pla2g7 (phospholipase A2, group VII (platelet-activating factor acetylhydrolase, plasma)): marker via orthology, IEA based on PLA2G7 (Hsa)
- plp1a (proteolipid protein 1a): implicated via orthology, IEA based on PLP1 (Hsa)
- plp1b (proteolipid protein 1b): implicated via orthology, IEA based on PLP1 (Hsa)
- polg (polymerase (DNA directed), gamma): implicated via orthology, IEA based on POLG (Hsa)
- prf1.1 (perforin 1.1): marker via orthology, IEA based on PRF1 (Hsa) | implicated via orthology, IEA based on PRF1 (Hsa), Prf1 (Mmu)
- prf1.2 (perforin 1.2): marker via orthology, IEA based on PRF1 (Hsa) | implicated via orthology, IEA based on PRF1 (Hsa), Prf1 (Mmu)
- prf1.3 (perforin 1.3): marker via orthology, IEA based on PRF1 (Hsa) | implicated via orthology, IEA based on PRF1 (Hsa), Prf1 (Mmu)
- prf1.5 (perforin 1.5): implicated via orthology, IEA based on PRF1 (Hsa), Prf1 (Mmu) | marker via orthology, IEA based on PRF1 (Hsa)
- prf1.6 (perforin 1.6): marker via orthology, IEA based on PRF1 (Hsa) | implicated via orthology, IEA based on PRF1 (Hsa), Prf1 (Mmu)
- prf1.7 (perforin 1.7): implicated via orthology, IEA based on PRF1 (Hsa), Prf1 (Mmu) | marker via orthology, IEA based on PRF1 (Hsa)
- prf1.9 (perforin 1.9): marker via orthology, IEA based on PRF1 (Hsa) | implicated via orthology, IEA based on PRF1 (Hsa), Prf1 (Mmu)
- prkn (parkin RBR E3 ubiquitin protein ligase): marker via orthology, IEA based on PRKN (Hsa)
- psmb9a (proteasome 20S subunit beta 9a): implicated via orthology, IEA based on PSMB9 (Hsa)
- psmb9b (proteasome 20S subunit beta 9b): implicated via orthology, IEA based on PSMB9 (Hsa)
- ptpn22 (protein tyrosine phosphatase non-receptor type 22): implicated via orthology, IEA based on PTPN22 (Hsa)
- ptprc (protein tyrosine phosphatase receptor type C): implicated via orthology, IEA based on PTPRC (Hsa)
- pvrl2l (PVR cell adhesion molecule related 2 like): implicated via orthology, IEA based on NECTIN2 (Hsa)
- rgma (repulsive guidance molecule BMP co-receptor a): implicated via orthology, IEA based on RGMA (Hsa)
- rhoaa (ras homolog gene family, member Aa): marker via orthology, IEA based on RHOA (Hsa)
- rhoab (ras homolog gene family, member Ab): marker via orthology, IEA based on RHOA (Hsa)
- rhoac (ras homolog gene family, member Ac): marker via orthology, IEA based on RHOA (Hsa)
- rhocb (ras homolog family member Cb): marker via orthology, IEA based on RHOA (Hsa)
- sh2d7 (SH2 domain containing 7): implicated via orthology, IEA based on SH2D2A (Hsa)
- shha (sonic hedgehog signaling molecule a): marker via orthology, IEA based on SHH (Hsa)
- shhb (sonic hedgehog signaling molecule b): marker via orthology, IEA based on SHH (Hsa)
- si:busm1-194e12.8 (si:busm1-194e12.8): implicated via orthology, IEA based on HLA-DQA1 (Hsa); IEA based on HLA-DRA (Hsa)
- si:cabz01093077.1 (si:cabz01093077.1): marker via orthology, IEA based on CCR3 (Hsa)
- slc11a2 (solute carrier family 11 member 2): implicated via orthology, IEA based on SLC11A1 (Hsa)
- sox2 (SRY-box transcription factor 2): marker via orthology, IEA based on SOX2 (Hsa)
- spp1 (secreted phosphoprotein 1): implicated via orthology, IEA based on SPP1 (Hsa)
- tap2a (transporter associated with antigen processing, subunit type a): implicated via orthology, IEA based on TAP2 (Hsa)
- tap2c (transporter associated with antigen processing, subunit type c): implicated via orthology, IEA based on TAP2 (Hsa)
- tap2t (transporter associated with antigen processing, subunit type t, teleost specific): implicated via orthology, IEA based on TAP2 (Hsa)
- tlr4ba (toll-like receptor 4b, duplicate a): marker via orthology, IEA based on TLR4 (Hsa)
- tnfa (tumor necrosis factor a (TNF superfamily, member 2)): marker via orthology, IEA based on TNF (Hsa) | implicated via orthology, IEA based on TNF (Hsa), Tnf (Mmu)
- tnfb (tumor necrosis factor b (TNF superfamily, member 2)): marker via orthology, IEA based on TNF (Hsa) | implicated via orthology, IEA based on TNF (Hsa), Tnf (Mmu)
- tnfrsf1a (tumor necrosis factor receptor superfamily, member 1a): implicated via orthology, IEA based on TNFRSF1A (Hsa)
- vdra (vitamin D receptor a): implicated via orthology, IEA based on VDR (Hsa)
- vdrb (vitamin D receptor b): implicated via orthology, IEA based on VDR (Hsa)
- zgc:123107 (zgc:123107): implicated via orthology, IEA based on HLA-DQA1 (Hsa); IEA based on HLA-DRA (Hsa)

Further genes annotated to more specific terms (26):
apoa4a, apoa4b.1, apoa4b.2, apoa4b.3, cd36, chia.1, chia.2, chia.3, chia.4, chia.5, cspg4, ctss1, ctss2.1, ctss2.2, ctssl, havcr1, igfbp3, klc1a, klc1b, mmp19, nod2, nog1, nog3, s100b, serpine1,
si:ch211-226m16.2
